Organism: Homo sapiens
Source: miEAA, GO Annotations indirect mature

microRNAs (26):
- hsa-let-7b-5p
- hsa-miR-100-3p
- hsa-miR-124-3p
- hsa-miR-144-5p
- hsa-miR-149-5p
- hsa-miR-181b-5p
- hsa-miR-192-5p
- hsa-miR-193b-3p
- hsa-miR-20a-5p
- hsa-miR-215-5p
- hsa-miR-221-3p
- hsa-miR-324-5p
- hsa-miR-339-5p
- hsa-miR-3616-5p
- hsa-miR-378a-3p
- hsa-miR-383-3p
- hsa-miR-410-3p
- hsa-miR-4677-3p
- hsa-miR-4795-5p
- hsa-miR-484
- hsa-miR-5089-5p
- hsa-miR-550b-2-5p
- hsa-miR-573
- hsa-miR-670-5p
- hsa-miR-6807-5p
- hsa-miR-6889-3p

microRNA set: snoRNA localization (GO:0048254)
